Organism: Caenorhabditis elegans
Source: Gene Ontology annotations
Aspect: cellular component
Evidence codes: IBA biological aspect of ancestor

Genes annotated directly (1):
- npp-22 (Nucleoporin ndc-1): part of, IBA

GO term: nuclear pore transmembrane ring
A subcomplex of the nuclear pore complex (NPC) that spans the nuclear membrane and anchors the NPC to the nuclear envelope. In S. cerevisiae, the transmembrane ring is composed of Pom152p, Pom34p, and Ndc1p. In vertebrates, it is composed of Gp210, Ndc1, and Pom121. Components are arranged in 8-fold symmetrical 'spokes' around the central transport channel. A single 'spoke', can be isolated and is sometime referred to as the Ndc1 complex.
Identifier: GO:0070762
Synonyms: NDC1 complex; NDC1 subcomplex
Parent terms: is a nuclear protein-containing complex; part of nuclear pore
